Disease: neurodevelopmental disorder with microcephaly and speech delay, with or without brain abnormalities
Species: Homo sapiens
Database: GenCC gene-disease validity submissions
Identifier: MONDO:0957218

Genes (1):
- WARS1 (tryptophanyl-tRNA synthetase 1): limited (autosomal recessive, G2P) PMID:35815345; strong (autosomal recessive, PanelApp Australia) PMID:28369220 PMID:31069783
